# Ras GTPase-activating protein, conserved site

Organism: Homo sapiens
Source: Harmonizome dataset InterPro Predicted Protein Domain Annotations
Set type: protein domain
Association: protein-protein domain associations by sequence similarity to domain signatures
Measurement: association by computational motif search

Genes (14):
DAB2IP, IQGAP1, IQGAP2, IQGAP3, NF1, RASA1, RASA2, RASA3, RASA4, RASA4B, RASAL1, RASAL2, RASAL3, SYNGAP1

Link: https://www.ebi.ac.uk/interpro/entry/IPR023152
